# VEGFR -> ATF/CREB/ELK-SRF Signaling

Organism: Homo sapiens
Source: Enrichr library Elsevier Pathway Collection
Set type: genes taking part in a curated pathway
Resource: http://www.transgene.ru/disease-pathways/

Genes (37):
- SRC (SRC proto-oncogene, non-receptor tyrosine kinase)
- ITPR1 (inositol 1,4,5-trisphosphate receptor type 1)
- CREB1 (cAMP responsive element binding protein 1)
- SRF (serum response factor)
- VAV2 (vav guanine nucleotide exchange factor 2)
- ATF2 (activating transcription factor 2)
- MAPKAPK2 (MAPK activated protein kinase 2)
- ELK1 (ETS transcription factor ELK1)
- COL18A1 (collagen type XVIII alpha 1 chain)
- MAP2K6 (mitogen-activated protein kinase kinase 6)
- RPS6KA5 (ribosomal protein S6 kinase A5)
- RASGRP1 (RAS guanyl releasing protein 1)
- FLT4 (fms related receptor tyrosine kinase 4)
- RAF1 (Raf-1 proto-oncogene, serine/threonine kinase)
- KDR (kinase insert domain receptor)
- ATF1 (activating transcription factor 1)
- PLCG1 (phospholipase C gamma 1)
- MAPKAPK3 (MAPK activated protein kinase 3)
- MAP3K11 (mitogen-activated protein kinase kinase kinase 11)
- RASGRF1 (Ras protein specific guanine nucleotide releasing factor 1)
- MAP2K4 (mitogen-activated protein kinase kinase 4)
- FLT1 (fms related receptor tyrosine kinase 1)
- VEGFD (vascular endothelial growth factor D)
- MAP2K1 (mitogen-activated protein kinase kinase 1)
- SOS1 (SOS Ras/Rac guanine nucleotide exchange factor 1)
- ELK4 (ETS transcription factor ELK4)
- MAP2K3 (mitogen-activated protein kinase kinase 3)
- MAPK3 (mitogen-activated protein kinase 3)
- MAP3K1 (mitogen-activated protein kinase kinase kinase 1)
- SHC1 (SHC adaptor protein 1)
- VEGFC (vascular endothelial growth factor C)
- MAP2K2 (mitogen-activated protein kinase kinase 2)
- GRB2 (growth factor receptor bound protein 2)
- CDC42 (cell division cycle 42)
- MAPK14 (mitogen-activated protein kinase 14)
- VEGFA (vascular endothelial growth factor A)
- MAPK1 (mitogen-activated protein kinase 1)
